Organism: Homo sapiens
Source: miEAA, NPInter mature

microRNAs (9):
- hsa-miR-556-3p
- hsa-miR-103a-2-5p
- hsa-miR-511-5p
- hsa-miR-409-3p
- hsa-miR-4278
- hsa-miR-944
- hsa-miR-617
- hsa-miR-1256
- hsa-miR-603

microRNA set: GLIPR1
